Gene list: VB11(WBbt:0004623)
Species: Caenorhabditis elegans
Database: WormEnrichr library Anatomic Associations WormBase 2018
Set type: genes associated with an anatomical structure

Genes (10):
ace-2 bnc-1 ceh-12 cfi-1 cho-1 dbl-1 del-1 pag-3 unc-17 unc-6
